PLN
Homo sapiens, Harmonizome dataset Pathway Commons Protein-Protein Interactions

phospholamban. The protein encoded by this gene is found as a pentamer and is a major substrate for the cAMP-dependent protein kinase in cardiac muscle. The encoded protein is an inhibitor of cardiac muscle sarcoplasmic reticulum Ca(2+)-ATPase in the unphosphorylated state, but inhibition is relieved upon phosphorylation of the protein. The subsequent activation of the Ca(2+) pump leads to enhanced muscle relaxation rates, thereby contributing to the inotropic response elicited in heart by beta-agonists. The encoded protein is a key regulator of cardiac diastolic function. Mutations in this gene are a cause of inherited human dilated cardiomyopathy with refractory congestive heart failure. [provided by RefSeq, Jul 2008] (NCBI Entrez Gene Database, 5350)

Link: http://www.ncbi.nlm.nih.gov/gene/5350
Set type: interacting protein
Association: protein-protein associations from low-throughput or high-throughput protein-protein interaction data
Measurement: association by data aggregation

Genes (17):
ITPR1 IRAG1 PRKACA DMPK SLN CNN1 LDLRAD1 EDA PPP1R3A ACTA1 ATP2A1 TMEM79 PRKG1 CAMK2A ATP2A2 S100A1 DVL3
